Kinase: PRKD2 (protein kinase D2)
Organism: Homo sapiens
Source: PTMsigDB
Category: kinase substrate sites curated by PhosphoSitePlus

Substrates and sites (17):
- ARFIP1 (ARF interacting protein 1): S100
- VASP (vasodilator stimulated phosphoprotein): S239; S157; S322
- SSH1 (slingshot protein phosphatase 1): S978; S937
- PKD2 (polycystin 2, transient receptor potential cation channel): S801
- HDAC7 (histone deacetylase 7): S181
- PRKD2 (protein kinase D2): S876
- SET (SET nuclear proto-oncogene): S171
- HDAC5 (histone deacetylase 5): S498
- MFF (mitochondrial fission factor): S172
- CIB1 (calcium and integrin binding 1): S78
- CTTN (cortactin): S298
- IFNAR1 (interferon alpha and beta receptor subunit 1): S535
- RIN1 (Ras and Rab interactor 1): S292
- PAK4 (p21 (RAC1) activated kinase 4): S99
- PI4KB (phosphatidylinositol 4-kinase beta): S294
- MARK2 (microtubule affinity regulating kinase 2): S400
- ITGB4 (integrin subunit beta 4): T1736
